GOBP_REGULATION_OF_PEPTIDE_TRANSPORT
Homo sapiens, MSigDB 2026.2.Hs, GO biological process

regulation of peptide transport

Exact source: GO:0090087

Members (195):
NPY2R, DRD2, PDX1, SIRT4, ECRG4, NADK, NR1H4, AACS, TNF, GABBR1, UQCC2, GCG, PDE8B, RPH3AL, SLC2A2, IL6, SIRT3, NOS2, NEUROD1, KCNJ11, NLGN2, ARRB1, SRRM3, CACNG4, HTR2C,
SNAP25, CAPN10, MIDN, CRHR2, IRS2, IL1B, IL10, RAPGEF4, CD38, TRPA1, PPARD, RAB8B, STX4, GIPR, INHBB, FFAR4, CARTPT, ILDR1, MCU, CCL5, ADORA1, CCN3, BMP8A, GHSR, SCT,
GNAO1, RAPGEF3, UCP2, FGA, UCN3, PASK, ALDOA, PRKACB, ABCC8, SLC9B2, C2CD2L, MRGPRE, SYT7, ADCY5, G6PC2, IRS1, GLUD1, NR0B2, FFAR1, STX1A, FGB, ABCA12, ITSN1, ENSA, SELENOT,
PSMD9, SRI, IL6ST, TNFSF11, EIPR1, RASL10B, SLC8B1, MLXIPL, GHRHR, FAM3D, GRP, PRKACG, SLC25A22, RAC1, ADRA2C, HFE, GHRH, GPER1, TFR2, CDK16, CHD7, GPRC6A, GCK, IFNG, NPFF,
TM7SF3, EFNA5, ABAT, BRSK2, CACNA2D1, CELA2A, JAGN1, HNF1A, EPHA5, PLA2G6, NKX6-1, IL6R, ADRA2A, FFAR3, PRKN, PYY, SLC26A6, PER2, KCNA5, KCNK16, HADH, TRPM5, RBP4, REST, DOC2B,
GNAS, CASR, GIP, KCNB1, PRKCA, LRRC8A, ACSL4, BAIAP3, KLF7, MYRIP, NR1D1, FOXA2, HLA-DRB1, PPP3CB, DYNLL1, BAD, FOXO1, INS, CA2, CAMP, CLOCK, OSBP, HNF4A, SLC16A1, TUNAR,
ZBED6, TARDBP, NMU, STXBP4, SOX4, TRPM4, CD74, ADCYAP1, GHRL, PICK1, CRHR1, CPT1A, TCF7L2, IL10RA, RFX3, JAK2, BLK, SIRT6, CHGA, LEP, PRKD1, RFX6, CRHBP, NNAT, GNAZ,
SLC30A8, TFAP2B, SSTR5, AIMP1, PRKACA, ADCY8, PAX8, FGG, UCN, OXCT1, ISL1, ALOX5, PIM3, SYBU, PCK2, CRH, BMAL1, MTNR1B, GPLD1, FFAR2
